# aminoacyl-tRNA synthetase multienzyme complex

Organism: Saccharomyces cerevisiae S288C
Source: Gene Ontology annotations
Aspect: cellular component
Evidence codes: IBA biological aspect of ancestor

A multienzyme complex found in all multicellular eukaryotes composed of eight proteins with aminoacyl-tRNA synthetase activities (abbreviated as: ArgRS, AspRS, GluProRS, GlnRS, IleRS, LeuRS, LysRS, MetRS where RS is the enzyme, preceded by the amino acid it uses as a substrate) as well as three non-synthetase proteins (p43, p38, and p18) with diverse functions. Several of these subunits are known dimers, so the total polypeptide count in the multisynthetase complex is at least fifteen. All of the enzymes in this assembly catalyze the same reaction, the covalent attachment of an amino acid to either the 2'- or 3'-hydroxyl of the 3'-terminal adenosine of tRNA, but using different substrates.

Genes annotated directly (3):
- DPS1 (aspartate--tRNA ligase DPS1): part of, IBA
- MES1 (methionine--tRNA ligase MES1): part of, IBA
- YHR020W (proline--tRNA ligase): part of, IBA

Identifier: GO:0017101
Synonyms: aminoacyl-tRNA synthetase complex; multisynthetase complex
Parent terms: is a intracellular protein-containing complex; is a catalytic complex
